CERS6 (Homo sapiens): relations recorded in curated interaction databases

CERS6 interacts with ADGRE5 (BioGRID) [PMID 33961781]; ADGRG2 (BioGRID) [PMID 33961781]; ADGRG5 (BioGRID) [PMID 33961781]; AGTR1 (IntAct/BioGRID) [PMID 28298427]; APLNR (BioGRID) [PMID 33961781]; ATP2A3 (BioGRID) [PMID 33961781]; ATP2B2 (IntAct/BioGRID) [PMID 28514442, 33961781]; ATP5F1B (BioGRID) [PMID 33961781]; ATP5F1C (BioGRID) [PMID 33961781]; ATP5ME (BioGRID) [PMID 33961781]; ATP5PB (BioGRID) [PMID 26186194, 33961781]; ATP5PF (BioGRID) [PMID 33961781]; ATP6V0A2 (BioGRID) [PMID 33961781]; AVPR2 (BioGRID) [PMID 33961781]; BSCL2 (BioGRID) [PMID 33961781]; C3AR1 (IntAct/BioGRID) [PMID 28514442, 33961781]; CANX (BioGRID) [PMID 35271311]; CCR6 (BioGRID) [PMID 33961781]; CD1A (BioGRID) [PMID 33961781]; CERS4 (BioGRID) [PMID 33961781]; CHRM3 (BioGRID) [PMID 33961781]; CHRM4 (IntAct/BioGRID) [PMID 28514442, 33961781]; CHRNA4 (BioGRID) [PMID 33961781]; CMKLR1 (BioGRID) [PMID 33961781]; CRACR2A (BioGRID) [PMID 33961781].
CERS6 interacts with CRELD1 (BioGRID) [PMID 33961781]; CXCR6 (BioGRID) [PMID 33961781]; DHX38 (BioGRID) [PMID 33961781]; ENTPD2 (BioGRID) [PMID 33961781]; FPR2 (IntAct/BioGRID) [PMID 28514442, 33961781]; FZD10 (BioGRID) [PMID 33961781]; FZD4 (BioGRID) [PMID 33961781]; GPR12 (BioGRID) [PMID 33961781]; GPR17 (BioGRID) [PMID 33961781]; GPR21 (IntAct/BioGRID) [PMID 28514442, 33961781]; GPR35 (BioGRID) [PMID 33961781]; GPR84 (IntAct/BioGRID) [PMID 26186194, 28514442, 33961781]; HCCS (BioGRID) [PMID 33961781]; HNRNPL (BioGRID) [PMID 28611215]; HOXB9 (BioGRID) [PMID 33961781]; HTR2C (IntAct/BioGRID) [PMID 28514442, 33961781]; HTR3A (BioGRID) [PMID 33961781]; IKBIP (BioGRID) [PMID 33961781]; IPPK (IntAct/BioGRID) [PMID 28514442, 33961781]; KDSR (BioGRID) [PMID 33961781]; KIR2DL4 (BioGRID) [PMID 33961781]; KLHDC10 (BioGRID) [PMID 33961781]; KRTCAP2 (BioGRID) [PMID 33961781]; LMAN2L (BioGRID) [PMID 35271311]; LMBR1L (BioGRID) [PMID 31073040].
CERS6 interacts with LPAR1 (IntAct/BioGRID) [PMID 26186194, 28514442, 33961781]; LPAR2 (BioGRID) [PMID 33961781]; LRCH1 (BioGRID) [PMID 33961781]; MACO1 (BioGRID) [PMID 35271311]; NEMF (BioGRID) [PMID 33961781]; NTSR1 (BioGRID) [PMID 33961781]; OPRL1 (IntAct/BioGRID) [PMID 28298427, 33961781]; P2RY1 (BioGRID) [PMID 33961781]; P2RY12 (IntAct/BioGRID) [PMID 26186194, 28514442, 33961781]; PIGN (BioGRID) [PMID 33961781]; PKN1 (BioGRID) [PMID 33961781]; POMK (IntAct/BioGRID) [PMID 26186194, 28514442, 33961781]; PTH1R (BioGRID) [PMID 26186194]; PTH2R (BioGRID) [PMID 33961781]; RETREG3 (IntAct/BioGRID) [PMID 26186194, 28514442, 33961781]; RPN1 (BioGRID) [PMID 34079125]; S1PR1 (BioGRID) [PMID 33961781]; S1PR4 (BioGRID) [PMID 33961781]; SEC22B (IntAct/BioGRID) [PMID 32296183]; SEC62 (BioGRID) [PMID 33961781]; SLC22A4 (BioGRID) [PMID 33961781]; SLC22A9 (BioGRID) [PMID 33961781]; SLC2A12 (BioGRID) [PMID 33961781]; SLC2A9 (BioGRID) [PMID 33961781]; SLC39A12 (BioGRID) [PMID 33961781].
CERS6 interacts with SLC5A4 (BioGRID) [PMID 33961781]; SLC6A5 (BioGRID) [PMID 33961781]; SLC7A1 (BioGRID) [PMID 33961781]; SPPL2B (BioGRID) [PMID 33961781]; ST7 (BioGRID) [PMID 35271311]; STX2 (BioGRID) [PMID 33961781]; STXBP1 (BioGRID) [PMID 33961781]; STXBP2 (BioGRID) [PMID 33961781]; SUGP1 (BioGRID) [PMID 33961781]; SYNGR1 (BioGRID) [PMID 33961781]; SYT2 (BioGRID) [PMID 33961781]; TAS2R19 (BioGRID) [PMID 33961781]; TGOLN2 (BioGRID) [PMID 35696571]; TMEM169 (BioGRID) [PMID 33961781]; TNFSF18 (BioGRID) [PMID 33961781]; TRIM25 (BioGRID) [PMID 29117863]; TRIM67 (BioGRID) [PMID 36215168]; TSPAN15 (BioGRID) [PMID 33961781]; TTYH1 (BioGRID) [PMID 33961781]; TXNDC15 (IntAct/BioGRID) [PMID 26186194, 28514442, 33961781]; UPK1A (IntAct/BioGRID) [PMID 28514442]; VIPR2 (IntAct/BioGRID) [PMID 28514442, 33961781]; VSIG1 (BioGRID) [PMID 33961781]; VSTM1 (BioGRID) [PMID 33961781].